# negative regulation of filamentous growth

Organism: Candida parapsilosis CDC317
Source: Gene Ontology annotations
Aspect: biological process
Evidence codes: IEA electronic annotation

Any process that decreases the frequency, rate or extent of the process in which a multicellular organism or a group of unicellular organisms grow in a threadlike, filamentous shape.

Genes annotated directly (1):
- HSP90 (Hsp90 family chaperone): acts upstream of or within, IEA

Identifier: GO:0060258
Parent terms: is a regulation of filamentous growth; is a negative regulation of growth
Regulates: negatively regulates filamentous growth
